Pathway: mitochondrial iron-sulfur cluster protein biogenesis pathway
Species: Rattus norvegicus
Database: Rat Genome Database Pathway Ontology annotations
Description: The mitochondrial pathway consists of the synthesis of [2Fe-2S] clusters on scaffold proteins, cluster transfer and formation of mitochondrial [2Fe-2S] proteins, and the synthesis of 4Fe-4S] clusters and the formation of [4Fe-4S] proteins. The first two steps are required for the mitochondrial export and the biogenesis of cytosolic and nuclear Fe-S proteins. This arm of the pathway is usually referred to as the 'core'.
Identifier: PW:0002635
Parent terms: is a iron-sulfur cluster protein biogenesis pathway
Evidence codes: ISO sequence orthology

Genes annotated directly (15):
- Bola3 (bolA family member 3): ISO PMID:25245479
- Fdx1 (ferredoxin 1): ISO PMID:25245479
- Fdx2 (ferredoxin 2): ISO PMID:25245479
- Fdxr (ferredoxin reductase): ISO PMID:25245479
- Glrx5 (glutaredoxin 5): ISO PMID:25245479
- Hscb (HscB mitochondrial iron-sulfur cluster co-chaperone): ISO PMID:25245479
- Hspa9 (heat shock protein family A (Hsp70) member 9): ISO PMID:25245479
- Iba57 (iron-sulfur cluster assembly factor IBA57): ISO PMID:25245479
- Isca1 (iron-sulfur cluster assembly 1): ISO PMID:25245479
- Isca2 (iron-sulfur cluster assembly 2): ISO PMID:25245479
- Iscu (iron-sulfur cluster assembly enzyme): ISO PMID:25245479
- Lyrm4 (LYR motif containing 4): ISO PMID:25245479
- Nfs1 (NFS1 cysteine desulfurase): ISO PMID:25245479
- Nfu1 (NFU1 iron-sulfur cluster scaffold): ISO PMID:25245479
- Nubpl (NUBP iron-sulfur cluster assembly factor, mitochondrial): ISO PMID:25245479
